vocal learning
Homo sapiens, Gene Ontology annotations

A behavioral process whose outcome is a relatively long-lasting behavioral change whereby an organism modifies innate vocalizations to imitate sounds produced by others.

Identifier: GO:0042297
Parent terms: is a auditory behavior; is a imitative learning; is a learned vocalization behavior or vocal learning
Aspect: biological process
Evidence codes: IEA electronic annotation; IMP mutant phenotype

Genes annotated directly (6):
- CNTNAP2 (contactin associated protein 2): involved in, IMP PMID:19896112
- HTT (huntingtin): involved in, IMP (occurs in area X of basal ganglion) PMID:26436900
- NRXN1 (neurexin 1): involved in, IMP PMID:19896112; IEA
- NRXN2 (neurexin 2): involved in, IMP PMID:21424692; IEA
- SHANK3 (SH3 and multiple ankyrin repeat domains 3): involved in, IMP PMID:17173049; IMP PMID:21378602
- STRA6 (signaling receptor and transporter of retinol STRA6): involved in, IMP PMID:17273977
